# PC(16:0/18:1(11Z))

Organism: Homo sapiens
Source: Harmonizome dataset HMDB Metabolites of Enzymes
Set type: metabolite
Association: protein-metabolite associations by manual literature curation
Measurement: association by literature curation

Genes (77):
ABCB4 APOA5 ARFGAP1 ATP10A ATP10B ATP10D ATP11A ATP11B ATP11C ATP8A1 ATP8A2 ATP8B1 ATP8B2 ATP8B3 ATP8B4 ATP9A BDH1 CEPT1 CHKA CHPT1 CLC LCAT LPCAT1 LPCAT2 LPCAT3
LRAT LYPLA1 LYPLA2 MOGAT2 PCTP PCYT1A PCYT1B PEBP1 PEBP4 PEMT PITPNA PITPNB PITPNM1 PITPNM2 PITPNM3 PLA2G10 PLA2G12A PLA2G12B PLA2G15 PLA2G1B PLA2G2A PLA2G2C PLA2G2D PLA2G2E PLA2G2F
PLA2G3 PLA2G4A PLA2G4B PLA2G4C PLA2G4D PLA2G4E PLA2G4F PLA2G5 PLA2G6 PLB1 PLCD3 PLD1 PLD2 PLD3 PLD4 PLD6 PLSCR1 PLSCR2 PLSCR3 PLSCR4 PLSCR5 PLTP PNPLA6 PTDSS1 SCGB1A1
SGMS1 SGMS2

Link: http://www.hmdb.ca/metabolites/HMDB07971
